# Tonsil-L2-NBC CD229+

Organism: Homo sapiens
Source: Enrichr library Azimuth 2023
Set type: marker genes of a cell type
Resource: https://azimuth.hubmapconsortium.org/

Genes (9):
- ADAMTS6 (ADAM metallopeptidase with thrombospondin type 1 motif 6)
- CHL1 (cell adhesion molecule L1 like)
- CRIP3 (cysteine rich protein 3)
- FCMR (Fc mu receptor)
- KLK4 (kallikrein related peptidase 4)
- LILRA4 (leukocyte immunoglobulin like receptor A4)
- MS4A1 (membrane spanning 4-domains A1)
- OAS1 (2'-5'-oligoadenylate synthetase 1)
- PARP15 (poly(ADP-ribose) polymerase family member 15)
